Pathway: Mitochondrial Beta-Oxidation of Medium Chain Saturated Fatty Acids
Species: Mus musculus
Database: PathWhiz, Enrichment Map gene sets
Identifier: PW000172
Note: members projected from human orthologs

Genes (8):
Acaa2 Acadm Acsm1 Echs1 Hadh Hadha Hadhb Slc25a20
